Organism: Homo sapiens
Source: Probes & Drugs

Targets (7):
- AMPC: biochemical pActivity 4.55
- KMT2A (lysine methyltransferase 2A): biochemical pActivity 4.05
- M18AAP: biochemical pActivity 5.78
- RORC (RAR related orphan receptor C): biochemical pActivity 4.9
- SIRT1 (sirtuin 1): biochemical pActivity 5.22
- SIRT2 (sirtuin 2): biochemical pActivity 4.7
- TGR: biochemical pActivity 4.65

Compound: PD129156
